ZNF282 (zinc finger protein 282)
Homo sapiens, ChEA3 tissue library, all tissues

Content: genes co-expressed with the factor in samples of this tissue

Co-expressed genes (300):
MTCYBP16 RP3-340B19.2 MICU2 KHSRP PTBP1 MZT1 U2AF2 FBXL19 SCAF1 MAZ TRIM28 ERF CARM1 UPF1 EEF2 HNRNPUL1 DCAF10 CHERP INTS1 NELFB RNF40 PRRC2A TAOK2 NACC1 SLC4A2
NDUFAF7 ZNF598 STRN4 ATAD3A KDM5C SF3A2 CLUH SENP3 ZNF768 EPHB4 ZNF777 PRPF19 ATXN2L DHX37 LMNB2 HNRNPL SCRIB UBE2M MYBBP1A IRAK1 LONP1 IRF2BP1 RAVER1 AP3D1 REXO1
CENPB DCAF15 DDX54 VARS1 SMG5 PES1 BAG6 GCN1 EIF3B ZNF787 MOGS ZNF865 H2AX EIF4G1 PRR12 GNB2 ZNF703 GATAD2A HCFC1 AKT1S1 SBF1 INCENP CAPN15 REPIN1 SLC1A5
POLRMT MTA1 PHRF1 PPP6R1 DVL1 HDGF RANGAP1 KLF16 TMEM250 AKT1 CCAR2 APH1A ACSF2 TMEM259 PRKCSH ANAPC2 TRAF7 CSNK1E MEPCE MBD3 PTPA RAB35 SMARCD2 SPINDOC FBRSL1
NCOR2 GTF3C1 ANKRD52 NCLN FOXC1 GANAB SETD1A SZRD1 PIEZO1 ALYREF THOP1 E2F1 SYMPK LRRC59 LOC102724560 BTBD2 PCNX3 GIPC1 DNM2 ZC3H7B HIRA CNOT3 DAZAP1 POM121 FBRS
INPPL1 ILF3 SMPD4 CIC XAB2 SART1 NOP9 UBA1 INO80E RCC1 ZMYND19 LARP1 MCM2 PPP1R14B PTPN23 NOC2L POLD1 TCF3 PRPF8 RNF187 CAD PSMD3 CEP170B UBE2S CERS2
BCAR1 SLC9A7 SLC27A4 MLLT1 PIP5K1A CTB-50L17.10 OGFR KIAA2013 CDK16 CCDC71 SRCAP CSNK1G2 RAC3 SUPT6H TTLL12 SLC25A10 MTA2 ACTN4 CPSF1 ABL1 SSRP1 RCC2 MAP2K2 TRIP6 DAPK3
SEPTIN9 UBQLN4 CDT1 NDOR1 ZNF205 RBM42 SRRT SNRNP70 DUS1L BTBD1 UBTF CBS ARFGAP1 USP5 SLC7A1 SLC2A4RG SNAPC4 PKN1 ATXN7L3 SNRPA SDF4 PPP5C KDELR1 NEURL4 LRRC45
ADAM15 PGAM5 H1-10 HNRNPAB PRCC CTDNEP1 ACIN1 MGAT4B TOMM40 FUS CIZ1 AHCY FBXL6 CLPTM1 SESN2 STK11 TRRAP GSK3A SEC61A1 SND1 SNRPEP6 CAPNS1 HMGXB3 CHPF2 MYBL2
USP19 AXIN1 ICMT SUPT5H TNPO2 KMT2B BLTP2 SHMT2 HOXD13 CDC34 SMARCD1 RPS6KA4 ZNF316 TBC1D10B CHTF18 YBX1 B4GALT2 PKD1P1 SF3A1 STUB1 LMNB1 LRP3 RPS2P5 LZTS2 ZDHHC5
WIZ ATP13A1 PTGES2 TBC1D9B RBM15B ATN1 FASTK SRM SF1 SRF MEN1 TKT LRP5 KIFC1 BRD2 WDR5 CNOT12 SEC16A BAX PLOD3 SKI RPTOR JAG2 RAB1B AP1B1
ISOC2 TCOF1 CDC42EP1 GMEB2 TMEM129 KLHL17 CDC25A TAF15 PLXNB2 CDC37 SLC39A7 LRFN4 ENTR1 SREBF2 SAMD4B DOT1L TNRC18 CLASRP NT5DC2 MAFK FLII BSG MAP2K7 CMTR1 SH3BP5L
